Organism: Xenopus laevis
Source: Alliance of Genome Resources disease annotations
Evidence codes: IEA electronic annotation

Associated genes (3):
- nbeal2.L (neurobeachin like 2 L homeolog): implicated via orthology, IEA based on NBEAL2 (Hsa)
- nbeal2.S (neurobeachin like 2 S homeolog): implicated via orthology, IEA based on NBEAL2 (Hsa)
- gfi1b.L (growth factor independent 1B transcription repressor L homeolog): implicated via orthology, IEA based on GFI1B (Hsa)

Disease: gray platelet syndrome
A blood platelet disease characterized by selective deficiency in the number and contents of platelet alpha-granules, macrothrombocytopenia, enlarged platelets, myelofibrosis, splenomegaly, and increased bleeding time that has material basis in homozygous or compound heterozygous mutation in the NBEAL2 gene on chromosome 3p21.
Identifier: DOID:0111044
Synonyms: BDPLT4; GPS; gray platelet syndromes; grey platelet syndrome; grey platelet syndromes; platelet alpha-granule deficiency
Parent terms: is a autosomal recessive disease; is a blood platelet disease; is a syndrome; is a Inherited Blood Coagulation Disease
